GO term: adenine biosynthetic process
Species: Sus scrofa
Database: Gene Ontology annotations
Description: The chemical reactions and pathways resulting in the formation of adenine, 6-aminopurine, one of the five main bases found in nucleic acids and a component of numerous important derivatives of its corresponding ribonucleoside, adenosine.
Identifier: GO:0046084
Synonyms: adenine anabolism; adenine biosynthesis; adenine formation; adenine synthesis
Parent terms: is a purine nucleobase biosynthetic process; is a adenine metabolic process
Child terms with annotated genes: adenine salvage (1)
Aspect: biological process
Evidence codes: IBA biological aspect of ancestor

Genes annotated directly (1):
- GART (phosphoribosylglycinamide formyltransferase, phosphoribosylglycinamide synthetase, phosphoribosylaminoimidazole synthetase): involved in, IBA

Further genes annotated to more specific terms (1):
- APRT (adenine phosphoribosyltransferase)
